Organism: Caenorhabditis elegans
Source: WormBase anatomy annotations

Genes expressed here (22):
- cat-4 (GTP cyclohydrolase 1): uncertain, WBPaper00046585
- ceh-6 (Homeobox protein ceh-6): WBPaper00004617 | enriched, WBPaper00061340; WBPaper00065841
- cye-1 (G1/S-specific cyclin-E): WBPaper00005708
- egl-20 (Protein Wnt): WBPaper00038522 | enriched, WBPaper00061340; WBPaper00065841
- egl-26 (Egg-laying defective protein 26): WBPaper00005103
- egl-27 (Egg-laying defective protein 27;GATA-type domain-containing protein): WBPaper00040964
- egl-5 (Homeobox protein egl-5): WBPaper00001767; WBPaper00003426 | enriched, WBPaper00061340; WBPaper00065841
- exp-1 (Gamma-aminobutyric acid receptor exp-1): WBPaper00050572
- hst-3.1 (Sulfotransferase domain-containing protein): WBPaper00041895 | enriched, WBPaper00061340
- jmjd-3.1 (JmjC domain-containing protein;Lysine-specific demethylase jmjd-3.1): WBPaper00045660
- lin-44: WBPaper00038522 | enriched, WBPaper00061340; WBPaper00065841
- ltd-1 (Lim and transglutaminase domain protein ltd-1): enriched, WBPaper00061340 | uncertain, WBPaper00005491
- mom-2 (Protein mom-2): WBPaper00045644 | enriched, WBPaper00061340
- pak-1 (Serine/threonine-protein kinase pak-1): WBPaper00003060
- peb-1 (FLYWCH-type zinc finger-containing protein peb-1): WBPaper00024643
- pezo-1 (Piezo-type mechanosensitive ion channel component 1): WBPaper00062438
- ref-2 (Zinc finger transcription factor ref-2): WBPaper00005355; WBPaper00033076 | enriched, WBPaper00061340
- sem-4 (Spalt-like protein sem-4): WBPaper00031556
- set-2 (Histone-lysine N-methyltransferase set-2): WBPaper00045660
- sox-2 (HMG box domain-containing protein;Transcription factor sox-2): WBPaper00047042 | enriched, WBPaper00061340
- srx-4 (G-protein coupled receptors family 1 profile domain-containing protein): WBPaper00053510
- wdr-5.1 (WD repeat-containing protein wdr-5.1): WBPaper00045660

Genes expressed here: enriched, WBPaper00061340 (726):
agmo-1, fhod-1, cah-1, cec-6, T04C12.11, unc-23, cyd-1, F56B6.6, F29G6.1, cutl-18, mlt-9, B0222.15, ZK180.5, wip-1, R11G1.2, C31H5.5, taf-7.1, W02H3.3, coq-2, vab-9, F48C1.6, tofu-1, F53A2.9, K07E8.7, nspb-11,
plr-1, mcm-4, sas-4, R02E4.3, tag-322, T03F6.4, fbxa-43, ctsa-1.1, hsp-16.48, nlp-68, Y116A8B.1, aph-1, bli-2, gst-16, R06A10.5, mam-4, F41D9.2, ptr-10, scrm-1, mboa-3, Y52B11A.12, C44B7.11, F54D12.9, ell-1, lsm-1,
mam-5, B0353.1, Y32B12B.4, K11C4.2, mef-2, T08B2.4, fbxa-51, ZK1067.3, osm-7, hpo-36, herc-1, vps-50, str-138, F32B5.1, F18A12.2, lim-8, bar-1, C16C4.17, cutl-10, fbxb-95, bus-5, cmtr-1, F21D5.9, R05D3.9, alh-5,
hlh-16, soc-1, hog-1, C24H10.3, K02E7.1, srt-24, txdc-12.2, F02C12.3, ptr-20, mob-3, T21B4.15, rap-2, fbxb-56, hrpu-1, T04F8.9, F35H10.10, col-143, col-177, T25B9.3, slrp-1, T25D10.4, cul-3, sir-2.2, F36H9.7, T23E1.1,
F53F1.2, ZK899.1, ZK632.2, agl-1, cdc-5L, K05B2.4, T13A10.64, Y38F1A.8, fbxb-49, F46C5.6, irld-13, mec-7, T12C9.7, ufm-1, eakr-1, Y43F4A.1, cyp-31A2, Y111B2A.2, mlh-1, C50F2.2, sir-2.4, C29E4.15, F15D3.9, grl-16, C53A3.1,
Y92H12BL.1, Y113G7B.11, cdc-25.1, tfbm-1, F19C7.4, grl-26, fmo-4, atg-5, spia-1, mam-2, dbd-7, F20D6.6, tag-275, C10B5.3, marc-4, pas-3, npr-10, C04E7.3, nssp-89, gop-1, vps-32.2, lips-7, frm-4, F27D4.7, M176.5,
fbxa-95, cal-4, msh-5, M03F4.6, abhd-3.1, Y75B8A.7, M03C11.6, fcmt-1, C44H9.5, Y49A3A.3, rhgf-2, R03H10.2, R12B2.6, trt-1, Y65A5A.1, B0310.6, gldi-7, K04G2.9, ptl-1, ZK546.5, fbxa-170, T26E4.9, F41C3.7, H41C03.1, R08E5.1,
aprt-1, C52G5.2, F36A2.10, W09G3.8, R07H5.11, T10E9.8, cyy-1, athp-3, hhat-1, F44E5.5, cpt-6, tsp-10, sipa-1, T24D5.2, B0454.6, blmp-1, nlp-48, hlh-14, F38A6.4, F18A12.7, Y37A1B.7, fbxb-115, F33A8.7, T01D1.4, mtp-18,
F21D9.11, upp-1, Y17D7C.6, clec-171, zyx-1, F19G12.1, grl-14, R12E2.14, gmap-3, F19B6.1, ZK909.3, F37B12.1, R09H10.6, C34F6.10, T19D12.6, dpy-10, kin-2, Y54E5A.2, T19B10.5, DC2.5, ttr-34, mab-9, R186.8, ZK177.1, spe-9,
M106.3, W06A11.1, klp-12, pas-4, aars-2, gmap-2, tra-1, F16F9.4, acs-3, atf-8, cnp-3, ZK484.6, sdz-7, pqn-83, nfya-1, hsp-16.41, unc-10, metl-9, lact-6, acdh-6, spp-13, prdx-2, age-1, meic-1, ida-1,
grl-1, lgc-27, H10D18.1, Y57A10A.8, zipt-1, F18E9.1, C26B9.3, igcm-3, lon-8, F10E9.11, T20G5.8, F14F7.7, T09B9.5, elf-1, nhr-91, cyk-3, Y55F3AM.13, pycr-4, tra-4, unc-80, cuti-1, fbxo-11.2, ifa-4, cutl-16, srsx-15,
W04A8.6, K10C8.4, Y41E3.7, T10B5.10, mlt-11, exc-1, srb-15, C49H3.16, F32A11.1, Y64G10A.7, cog-1, F09E10.6, osm-8, ncam-1, C14H10.2, T16G1.2, B0511.11, wrm-1, nlp-24, M88.4, T09A5.4, flp-11, cutl-9, acl-11, timm-23,
M110.8, gpa-15, F54F12.2, cip-2A, rad-54.L, pdi-2, T28D9.4, Y7A5A.6, hum-5, lev-10, T05A12.3, F52C6.13, kcc-2, ari-2, F49E2.2, C01G10.9, C45G9.6, exc-6, txdc-12.1, nepr-1, H01M10.1, ZK546.4, enu-3.2, F35G2.1, lgc-21,
sng-1, F46G11.6, pph-1, F41C3.8, acs-20, cutl-3, C07A12.18, grl-7, lpr-1, F07G6.8, F42A9.8, tps-1, K03B8.6, nhr-35, F38B6.6, smp-1, tag-196, col-153, F25H9.2, abch-1, K09H11.4, hhat-2, sqr-1, Y46G5A.34, T22C8.4,
F31B9.4, fis-2, nhr-25, idpp-6, nrde-2, F14F9.4, eva-1, C14B4.2, T05A7.1, mtm-6, mboa-1, T24A6.1, skpo-2, F55D12.2, ZC412.10, serr-1, acs-12, npr-17, K03B4.1, T04C12.8, F13B9.2, ins-30, nfya-2, dhs-27, F22F4.9,
C54D10.9, W09D6.5, caap-1, nmgp-1, F49H12.4, F53F4.4, D2030.7, col-131, nlp-12, ven-1, lbp-9, Y50E8A.5, dbd-8, lec-2, cpn-4, Y48E1C.2, F44B9.8, ZK380.5, B0001.4, prmt-7, sulp-2, adm-4, C54D10.10, npp-23, fbxb-34,
F11D5.1, jtr-1, dbd-13, C27D6.1, fbxc-52, H10E21.4, dyf-4, K03H9.3, tbx-43, abu-13, sym-2, F53G2.2, col-111, M7.12, fbxa-220, atn-1, tpra-1, K09C8.2, F46E10.2, T06A4.3, hpo-9, vps-36, C34C12.6, F49H12.3, lin-48,
ZK816.1, cyp-23A1, Y53F4B.27, F53F1.4, F43D2.6, F22H10.3, C56G2.4, magu-2, end-3, F36H5.4, T17H7.7, fbxb-77, ZC250.2, cytb-5.1, max-1, F57F5.3, Y52B11A.20, paqr-3, F30F8.9, Y62E10A.19, K02B7.3, F49C5.10, pbs-7, ccch-2, nsph-1.1,
cnnm-3, F32D8.3, F18E9.4, Y18H1A.2, K07C5.2, irk-3, K10B4.1, cdh-5, sto-3, dmd-7, K08E5.5, unc-79, H32C10.1, C07E3.10, nlp-70, cfim-2, slc-17.1, Y40B10A.9, R05G6.1, R07E5.4, ham-2, C56C10.9, col-172, C10A4.4, gly-20,
dbd-6, aip-1, W08A12.3, R09A8.5, mps-2, ads-1, sds-22, F59F5.7, cpn-1, ZC513.2, wdr-62, mlt-7, ZK675.4, bed-3, ntl-2.2, hmr-1, F14F7.5, Y41D4A.6, F32D1.3, idpp-12, nssp-51, aldo-1, T03F1.11, gfat-1, F54D12.10,
eif-3.D, R107.5, K09F6.13, lec-4, ZK180.6, aptf-1, T05C1.2, F32A7.8, sdz-24, T01C8.2, irx-1, nas-13, set-15, fbxb-118, trpp-9, C24H11.5, C51E3.10, ZK512.4, C01H6.4, cyp-35A2, lin-5, atgp-1, F56D3.1, C17G1.5, B0302.5,
dut-1, mlt-8, spr-1, Y45F10A.7, ndx-3, unc-47, ZK154.5, svop-1, Y38H6C.16, ZC449.1, B0034.4, polh-1, F21A9.1, F56A6.5, B0244.16, Y57G11A.4, K08E4.3, evl-14, fbxb-98, cth-2, Y97E10AR.6, E01G4.6, Y54E2A.4, T14B4.5, Y39E4B.5,
T01G1.4, nurf-1, C54E4.12, rga-2, ptc-3, H01M10.2, C24F3.2, dre-1, D2092.8, lit-1, C43H6.4, ZK858.8, grl-17, akir-1, znf-474, vha-19, mam-1, Y32G9B.1, elo-9, clec-266, dpy-2, cyk-1, C25H3.17, grl-5, grl-11,
daf-6, ceeh-2, B0403.5, nlp-3, C01F6.14, Y47D3B.3, R12E2.7, acbp-3, lpr-5, exc-12, moe-3, noah-2, R13H4.2, C13B4.1, gon-2, T23G4.2, grl-10, lips-3, C44C10.9, col-146, Y54F10BM.6, efn-4, col-10, srlf-24, zfh-2,
frm-5.1, ZC190.4, chin-1, rpc-25, C09E9.1, D2023.4, Y65B4BL.6, T02B11.6, grd-16, F32D8.7, best-7, col-145, mab-7, mec-8, nssp-57, C09G1.4, bus-18, F36A2.9, dep-1, sec-23, Y55F3C.9, K02G10.5, fbxb-96, M60.6, npr-1,
C49F5.8, hlh-13, vha-5, F37F2.2, W09G12.10, col-12, ceh-89, xpf-1, T19C3.2, lpr-4, ZK154.6, sru-45, srh-28, ZK402.3, inx-5, snrp-27, W03C9.6, ctdh-1, T04G9.4, C47D12.4, ula-1, Y43F8B.2, pgal-1, his-2, bus-24,
nhr-44, ddr-2, Y79H2A.2, hgap-1, col-19, gos-28, C34B2.11, crp-1, T10F2.2, F43C11.11, F11A5.18, casy-1, clc-5, T10G3.8, col-130, lab-2, W09G3.1, smg-9, clec-74, F41E6.12, F08D12.2, pqn-51, lron-11, F58E6.11, fbxb-101,
tpst-1, sdz-30, C50D2.2, C30H6.5, nlp-67, sax-1, nsy-4, col-168, Y53C12A.3, grl-20, T07F12.1, Y14H12B.1, ama-1, cutl-28, ttc-7, R03G5.6, cut-2, ttr-3, nhr-71, gtl-2, F20G2.3, ncr-1, F47B10.8, C26C6.4, F33G12.3,
pqn-67, clec-197, gipc-2, T23B12.5, nhr-23, C33H5.13, wht-6, mans-2, fbxa-80, cfim-1, C30F8.3, perm-5, Y57A10C.9, coq-4, fkb-3, memi-1, cysl-1, snt-7, fard-1, F58E2.4, col-89, F28F9.2, gtnt-49, unc-6, lin-26,
sym-1

Genes expressed here: enriched, WBPaper00061340; WBPaper00065841 (63):
- abcx-1 (ABC transporter family G domain-containing protein)
- amdh-1 (putative imidazolonepropionase)
- B0034.1 (Glycine rich superfamily member)
- brp-1 (uncharacterized protein)
- C01C10.2 (MYM-type domain-containing protein)
- C02F5.14 (MBL fold metallo-hydrolase)
- C09F5.1 (BRICHOS domain-containing protein;BRICHOS domain-containing protein C09F5.1)
- C18D11.1 (uncharacterized protein)
- cdh-9 (Cadherin domain-containing protein)
- che-14 (SSD domain-containing protein)
- col-118 (Nematode cuticle collagen N-terminal domain-containing protein)
- col-125 (Nematode cuticle collagen N-terminal domain-containing protein)
- col-150 (Nematode cuticle collagen N-terminal domain-containing protein)
- col-155 (Putative cuticle collagen 155)
- col-166 (Nematode cuticle collagen N-terminal domain-containing protein)
- col-34 (Cuticle collagen 34)
- cut-4 (Cuticlin-4)
- cyp-42A1 (Cytochrome P450 4V2)
- D2030.12 (DUF4129 domain-containing protein)
- dbd-15 (DB domain-containing protein;uncharacterized protein)
- epic-1 (Ascaris suum EPICuticlin protein related)
- F13D11.4 (NAD-dependent epimerase/dehydratase domain-containing protein)
- F17H10.2 (MARVEL domain-containing protein;uncharacterized protein)
- F21A3.3 (EGF-like domain-containing protein)
- F21G4.1 (Solute carrier organic anion transporter family member)
- F28H7.8 (CRAL-TRIO domain-containing protein F28H7.8)
- F41C3.11 (Nucleotide-diphospho-sugar transferase domain-containing protein)
- F43G6.4 (uncharacterized protein)
- F44E2.4 (LDL receptor domain-containing protein)
- F46C3.6 (uncharacterized protein)
- F47E1.2 (Solute carrier organic anion transporter family member)
- F53B3.6 (RNA-binding protein 6)
- F59E11.7 (T20D4.11-like domain-containing protein)
- gpx-5 (Glutathione peroxidase)
- H13N06.2 (VWFA domain-containing protein)
- inx-12 (Innexin-12)
- inx-13 (Innexin)
- K09H9.8 (uncharacterized protein)
- klf-3 (Kruppel-like factor 3)
- let-805 (Fibronectin type-III domain-containing protein;SHOCT domain-containing protein)
- lon-1 (Protein lon-1;SCP domain-containing protein)
- mua-3
- mua-6 (Intermediate filament protein ifa-2)
- mup-4 (Transmembrane matrix receptor MUP-4)
- nas-30 (Zinc metalloproteinase nas-30)
- oac-46 (Acyltransferase 3 domain-containing protein)
- ptr-11 (SSD domain-containing protein)
- ptr-6 (SSD domain-containing protein)
- qua-1 (Protein qua-1)
- scav-2 (SCAVenger receptor (CD36 family) related)
- skpo-3 (peroxidase)
- spig-16 (Knottin scorpion toxin-like domain-containing protein)
- T08B1.4 (Fungal lipase-type domain-containing protein)
- T19A5.3 (Atrophin-1 multi-domain protein;DUF148 domain-containing protein)
- ttr-20 (Transthyretin-like family protein)
- uroc-1 (putative urocanate hydratase)
- vab-23 (C4H2-type domain-containing protein)
- W03F9.11 (uncharacterized protein)
- Y22D7AL.6 (DUF5675 domain-containing protein)
- Y46H3A.4 (Cysteine-rich transmembrane CYSTM domain-containing protein;Lipoprotein;RadC domain-containing protein)
- Y55B1BL.1 (uncharacterized protein)
- Y57G11C.31 (Nucleotide-diphospho-sugar transferase domain-containing protein)
- Y71G12B.25 (MFS domain-containing protein;Major facilitator superfamily (MFS) profile domain-containing protein)

Genes expressed here: enriched, WBPaper00065841 (132):
AC3.5, acp-6, adt-2, adt-3, B0222.5, B0361.9, B0410.3, best-1, best-14, best-17, best-24, C01A2.2, C04F12.16, C11E4.7, C14B9.3, C16B8.3, C18D11.6, C23H4.8, C27A7.5, C30F12.5, C39E9.7, C39E9.8, C50F4.8, C54E10.11, cdh-3,
cest-24, clec-1, cnc-1, cnc-10, cnc-8, col-13, col-3, crim-1, cutl-20, cyp-13A2, cysl-3, D2023.1, dbd-17, dbd-19, dcar-1, dex-1, dhs-5, dpy-6, E04F6.8, epic-2, epic-3, F13B6.1, F13D12.3, F14F9.8, F33D11.16,
F35C11.6, F37C4.6, F44A2.3, F44F4.3, F45D3.4, F45E4.5, F47B10.5, F53A9.6, F53A9.7, F53A9.8, F53B3.5, F53H4.3, F55B11.4, F55H12.4, F59E11.6, fasn-1, fbn-1, grdn-1, grl-4, haly-1, ham-1, ifa-1, ifb-1, irld-6, itr-1,
K09H9.5, K11G9.5, lec-6, lec-8, lin-46, lrp-1, nlp-27, nlp-28, nlp-29, nlp-34, noah-1, nspg-1, oac-29, pah-1, pana-1, pat-12, pept-2, pept-3, pqn-37, ptr-14, ptr-18, ptr-23, ptr-3, ptr-8, pugs-11,
rhy-1, slc-17.9, sma-1, spig-17, spin-1, srlf-1, sta-2, T01D3.3, T14A8.2, T25G12.11, T25G12.3, twk-1, twk-22, twk-47, tyr-6, Y105C5A.8, Y106G6E.1, Y106G6E.3, Y15E3A.4, Y37A1A.3, Y43C5A.3, Y47D7A.11, Y4C6B.2, Y58A7A.2, Y59E9AL.4,
Y73B6BL.44, Y7A9A.79, zipt-2.2, ZK353.2, ZK795.6, ZK84.1, ZK930.2

Structure: Y cell
Rectal cell at hatching, becomes PDA in hermaphrodite, postembryonic blast cell in male
Identifier: WBbt:0004578
Parent terms: is a blast cell; is a rectal epithelial cell; part of rectal epithelium
